GO term: cornified envelope assembly
Species: Macaca mulatta
Database: Gene Ontology annotations
Description: The aggregation, arrangement and bonding together of a set of components to form a cornified envelope.
Identifier: GO:1903575
Synonyms: cornified envelope formation
Parent terms: is a plasma membrane organization; is a membrane assembly
Aspect: biological process
Evidence codes: IEA electronic annotation

Genes annotated directly: involved in, IEA (5):
- MAFB (MAF bZIP transcription factor B)
- HDAC3 (histone deacetylase 3)
- UGCG (UDP-glucose ceramide glucosyltransferase)
- STX2 (syntaxin 2)
- DMKN (dermokine)
